Set: regulation of neuron projection development (GO:0010975)
Species: Caenorhabditis elegans
Database: WormEnrichr library GO Biological Process GeneRIF
Set type: genes linked to the term through PubMed papers that mention both

Genes (23):
sad-1, nab-1, mbr-1, hif-1, mls-2, daf-2, prkl-1, kal-1, dsh-1, dig-1, mnm-2, hlh-17, lin-23, unc-40, ppk-1, unc-3, vab-3, hst-3.2, dgn-1, src-1, vang-1, vab-1, hst-3.1
